# CDX2

Organism: Homo sapiens
Source: Harmonizome dataset ChEA Transcription Factor Targets
Set type: transcription factor
Association: target gene-transcription factor associations from low-throughput or high-throughput transcription factor functional studies
Measurement: association by data aggregation

caudal type homeobox 2. This gene is a member of the caudal-related homeobox transcription factor gene family. The encoded protein is a major regulator of intestine-specific genes involved in cell growth an differentiation. This protein also plays a role in early embryonic development of the intestinal tract. Aberrant expression of this gene is associated with intestinal inflammation and tumorigenesis. [provided by RefSeq, Jan 2012] (NCBI Entrez Gene Database, 1045)

Genes (750):
A2M, AASDHPPT, ABCA4, ABCA5, ABCC3, ABCC5, ABHD11, ABR, ACKR2, ACOXL, ACTG1, ACTN4, ACTR3, ACVR1B, ADA2, ADAMTS14, ADAMTS3, ADCY8, ADGRG1, ADGRG6, ADGRL2, ADH1A, ADIPOQ, ADORA2B, AGAP1,
AGBL2, AGR3, AIDA, AKAP6, AKAP9, ALG10, AMACR, ANK1, ANKRD44, ANKRD66, ANO4, AP1B1, APOA4, APP, AQP9, ARHGAP17, ARHGAP18, ARHGEF10L, ARHGEF12, ARHGEF18, ARID1A, ARID2, ARID3A, ARL14, ARL4C,
ARL4D, ARL5B, ARPC2, ASCC1, ASXL3, ATE1, ATIC, ATL2, ATP11B, ATP8A1, ATP8B1, ATP9A, ATXN1, AUH, AXIN2, B3GAT2, B4GALNT2, BAIAP2, BANF2, BCAS1, BCL11B, BCL2L1, BCL2L11, BCL6, BCL9L,
BFAR, BHLHE22, BHMT, BICRA, BID, BIN1, BLCAP, BMPER, BOLA2, BRD2, BTN1A1, BUB3, C1orf21, C1QL3, C2, C2CD4B, CA4, CACNA1G, CACNA2D1, CADM1, CALCOCO2, CALM2, CAMK1, CAMKK2, CAPN1,
CARD10, CARMIL1, CARTPT, CATSPERB, CBLN4, CCDC186, CCN5, CCND1, CCNL1, CD58, CD59, CD9, CDA, CDH2, CDH4, CDK5RAP1, CDK5RAP3, CDX1, CDX2, CEACAM5, CEACAM6, CEBPA, CELF2, CEP70, CERS6,
CES1, CFC1, CGNL1, CHST3, CIB2, CIMIP1, CITED2, CLDN4, CLDN7, CLIC4, CLIP1, CLMN, CLMP, CMIP, CMTM8, CNNM4, CNRIP1, COBL, COBLL1, COL13A1, COL25A1, COL5A2, COPS2, COPS7A, COPS7B,
COQ2, COX20, CPQ, CREM, CST9, CSTA, CTDSP2, CTSB, CUL3, CXXC5, CYP2A7, CYRIA, DAAM1, DAG1, DCT, DDHD1, DDIT4, DDX47, DENND1A, DENND5B, DHRS3, DHX35, DLC1, DLG5, DLGAP1,
DMRT3, DNAH17, DNM1L, DNMBP, DOCK9, DOK4, DOP1B, DPP4, DPYSL3, DRC8, DSCAML1, DUSP6, EDN1, EDNRA, EEA1, EFCAB5, EFEMP1, EGFR, ELAC1, ELF3, ELF5, ELOVL4, EMX2, ENC1, ENTREP2,
EPB41L4B, EPCAM, EPS8, EPX, ERC1, ERC2, ERCC5, ERG, ERI3, ERN1, ERO1A, ERRFI1, ESR1, ESRRG, ESX1, ETFBKMT, ETS1, ETV2, EVPL, EXOC6, EXOSC5, F11R, FABP3, FABP5, FAM168A,
FAM182A, FAM184A, FAR2, FBN2, FBXO3, FBXO32, FFAR4, FGF2, FGF3, FGFR3, FGFR4, FGL1, FOXA2, FOXP1, FOXQ1, FZD5, GABRB2, GADD45A, GARNL3, GATA5, GATA6, GCNT2, GGH, GIP, GLIPR2,
GLRX3, GLRX5, GLS, GMEB2, GNAS-AS1, GPA33, GPCPD1, GPR137B, GPR39, GPR84, GPRC5A, GRAMD1A, GRAP, GRID2, GRIK3, GRIK4, GSTP1, GSX2, GULP1, H2AC18, H2BC9, H3C14, HAAO, HACD2, HAND1,
HEATR6, HECW2, HELZ, HES1, HEXA, HINT1, HK1, HKDC1, HLA-A, HNF1B, HNF4A, HOXA10, HOXA3, HOXA4, HOXA5, HOXA7, HOXA9, HOXB4, HOXB5, HOXB6, HOXB7, HOXB8, HOXB9, HOXC11, HOXC4,
HOXC5, HOXC6, HOXC8, HOXC9, HOXD4, HPGD, HRES1, HS1BP3, HSPB8, HTT, ID1, IDH1, IER5, IFNGR2, IFT46, IGF2, IGF2-AS, IGF2BP3, IGSF3, IL10RB, IL6R, IL6ST, INAVA, INSL6, INTS9,
IP6K3, IRF2BP2, IRF8, ITGA11, ITGAV, ITGB3, IYD, JAK1, JAK2, JAM3, JCAD, JUN, KAZALD1, KCND2, KCNIP2, KCNMA1, KCTD6, KLF14, KLF4, KLHL40, KLHL42, KMT2E, KRT19, KRT20, KRT8,
KSR1, LAMA2, LAPTM4A, LARGE1, LBR, LEMD3, LETM1, LGALS3BP, LGALS8, LHFPL7, LIMA1, LIMS3, LINC00479, LINC01620, LMO4, LOC153684, LRMDA, LRP5, LRP6, LRRC15, LRRC37A, LRRC4B, LY6S-AS1, MACROH2A1, MAFF,
MAGI3, MALL, MAN1C1, MANSC1, MARK1, MAST2, MBNL3, MC2R, MED13L, MED9, MEP1A, MFSD2A, MFSD6, MGAM, MGAT4A, MICU1, MINAR1, MISP, MLF2, MLLT3, MN1, MNX1, MOB3B, MOGAT2, MPV17L,
MRPL23, MRPL3, MRPL48, MSANTD4, MSI2, MSX1, MSX2, MTM1, MUC13, MUC2, MUC20, MYC, MYCN, MYEOV, MYH10, MYL10, MYL6, MYO1B, MYO1D, MYT1, NAB1, NAT1, NAT8, NAV2, NAV3,
NCAM2, NCF2, NDUFAF6, NECTIN1, NECTIN4, NEDD9, NEU1, NEURL1, NFATC2, NFE2L2, NHP2, NIBAN1, NIFK, NIN, NIPAL1, NMNAT2, NOL4L, NOS2, NOTCH2, NPY4R, NR2F2, NR3C1, NR6A1, NSMCE1, NSUN3,
NT5DC3, NTF3, NUAK2, OAS1, OCIAD2, OLFM1, OPCML, OR4N4, OR6C1, OSBPL8, OXCT1, P2RY2, P4HA1, PAK1, PAM, PAN3, PAPSS2, PARP11, PBLD, PBX3, PCK1, PCP4, PDE4DIP, PDE6A, PDE9A,
PDZK1, PDZRN3, PEG10, PELI2, PEX3, PGAM2, PHACTR1, PHACTR2, PHB1, PHLPP1, PHOX2B, PHYHIPL, PIGR, PIK3CB, PIK3R1, PIM1, PIP4K2A, PIP4P1, PITX1, PKIG, PKP2, PLA2G12B, PLA2G4F, PLA2G7, PLB1,
PLCG1, PLD1, PLD5, PLEKHB1, PLPP3, PMEPA1, PMP22, PNKD, PNPT1, POFUT1, POU2AF1, PPARGC1B, PPP1R14C, PPP6R3, PRB1, PRDM16, PRDX6, PRODH, PROM1, PRPF6, PRXL2A, PSD3, PTBP3, PTK2B, PTP4A1,
PTPN1, PTPN18, PTPN9, PTPRB, PTPRN2, R3HDML, RAB22A, RAB30, RALB, RAPH1, RASSF4, RBBP8, RBBP8NL, RBL1, RBM34, RBM39, RCN2, REEP3, RFX7, RGS7, RHOU, RHPN2, RIN2, RIN3, RIPOR3,
RMND5A, RND1, RNF103, RNF152, RNF220, RNF32, RNF39, RNF7, ROPN1L, RPLP1, RPS26, RPS29, RTN1, RTN4R, SALL4, SAR1B, SATB1, SATB2, SCARA3, SCARB1, SCCPDH, SCGB1C1, SCML4, SCRN1, SDC2,
SDC4, SEPTIN12, SGCB, SGCE, SGK1, SGPP1, SH2D4A, SH3BGR, SH3PXD2A, SHH, SIAH2, SIPA1L3, SKAP1, SLAMF9, SLC12A2, SLC16A10, SLC25A16, SLC25A20, SLC25A36, SLC30A4, SLC32A1, SLC35E3, SLC35G1, SLC39A11, SLC43A2,
SLC44A1, SLC51B, SLC8A1, SLCO6A1, SLIT2, SLK, SMAD3, SMARCA2, SMIM3, SMNDC1, SMPDL3A, SMYD3, SNAP23, SNX1, SNX11, SNX7, SOBP, SORBS1, SOWAHA, SOWAHC, SOX4, SOX6, SP2, SPAG9, SPARC,
SPARCL1, SPDYE1, SPEG, SPEN, SPINT1, SPMIP3, SPON1, SPRY1, SPRY2, SPTBN1, SPTLC2, SRC, SRI, SRP9, SRSF8, ST14, ST3GAL3, ST8SIA6, STAG1, STK33, SUCNR1, SULT2B1, SUN1, SUSD6, SYNJ1,
SYNPR, SYVN1, TAAR2, TAAR9, TAC4, TBC1D16, TBL1XR1, TCERG1, TCF12, TCF20, TEFM, TERT, TES, TFF2, TGM2, TH, THAP1, THBS1, THBS4, TJP1, TLX1, TMC7, TMCC1, TMEM117, TMEM243,
TMEM37, TMEM41A, TMEM60, TMPRSS2, TMPRSS4, TNFAIP3, TNNT3, TOB1, TOMM7, TPBG, TPH2, TPTE, TREML4, TRIL, TRIM2, TRIO, TRPM6, TSPAN18, TTBK1, TTC1, TULP4, UBAC2, UBE2H, UBIAD1, UBR2,
UBXN4, UNC5B, UPK3A, UQCC1, USP12, USP3, USP47, UST, UTP3, VAV2, VAV3, VCL, VDAC1, VDAC3, VEGFA, VPS26A, VWF, WDFY4, WIPF1, WLS, WNT5A, WWOX, XPR1, XXYLT1, YAP1,
YPEL5, ZBTB10, ZBTB44, ZC3H15, ZDHHC2, ZFAND5, ZFP36L2, ZFP64, ZKSCAN1, ZMIZ1, ZMYND8, ZNF226, ZNF25, ZNF251, ZNF385B, ZNF512B, ZNF608, ZNF641, ZNF7, ZNF703, ZNG1B, ZNRF4, ZSCAN20, ZSWIM2, ZW10

Link: http://www.ncbi.nlm.nih.gov/gene/1045
